# Mitochondrial permeability transition pore complex

Organism: Homo sapiens
Source: Enrichr library Jensen COMPARTMENTS
Set type: proteins located in a subcellular compartment
Resource: http://compartments.jensenlab.org/

Genes (284):
ACE ADCYAP1 ADORA1 ADORA2A AIF1 AIMP2 AK7 AKT1 ALB ANXA5 AOX1 APAF1 APLN ARAP2 ARHGEF10 ASPG ATP5PO BAG5 BAIAP3 BAX BCAS1 BCL2L1 BCL2L11 BDNF BECN1
BNIP3 BTBD2 CABIN1 CALB1 CAMK2N2 CASP1 CASP12 CASP2 CASP3 CASP8 CASP9 CAT CBY1 CCDC62 CCK CD4 CDK5 CHAT CHRNA4 CKMT1B CNOT4 CNR1 COL6A1 COL6A2 COL6A3
COMT CPTP CREB1 CYBB CYCS CYP1A2 CYP2D6 CYP2E1 DAD1 DARS1 DDC DDIT3 DECR1 DEK DFFA DIABLO DNAJC15 DNASE1L2 DNM1L DNTT DRD1 DRD2 DRD3 DUSP26 EIF2AK3
ENDOG EPO ESR2 FAF1 FCF1 FGF13 FGF2 FIS1 FMO1 FMO4 FOS FOSB FZD1 GAD1 GAD2 GCG GCH1 GCLC GDNF GFAP GFRAL GHRL GIP GNL2 GPER1
GPR37 GPR6 GPX1 GPX8 GRIN2A GRIN2B GRK2 GRM1 GRM2 GRM4 GRM5 GSK3B GSTA4 GYPE HADHA HERPUD1 HK2 HMOX1 HSA-MIR-124-3P HSP90AA1 HSPA4 HSPA4L HSPA5 HTR1A HTR1B
HTR2A HTR7 IL1A IL1B IL31RA IL6 INS IREB2 ITGA2 ITGAM ITIH2 ITPR3 KANSL1L KCNJ6 KEAP1 KNG1 LANCL1 LMX1A LOX LRP5 LRRK2 LRTM1 LUZP6 MAIP1 MAOA
MAOB MAP2K1 MAP2K4 MAP3K10 MAP3K12 MAP3K13 MAP3K5 MAP3K9 MAPK10 MAPK3 MAPK8 MCU MEF2D MFN1 MFN2 MGAM MICU1 MMP3 MPZL2 MRPL40 MTFMT MTNR1A NDUFB1 NDUFS4 NES
NFE2 NFE2L2 NGF NNMT NOC2L NOS1 NOS2 NOS3 NPS NQO1 NR4A2 NRF1 NRTN NTRK2 NXPH3 OMD OTX2 PARK7 PARP1 PCP4 PCSK1 PDYN PENK PI4K2A PINK1
PITX3 PNOC POFUT4 PPARG PPARGC1A PPIA PPID PPIF PPIG PPP1R1B PPP4C PREP PRKAB1 PRKG1 PRKN PTEN PTGS2 PTPRD PVALB RBFOX3 RBM41 RCAN1 RHOD RIN1 RPS6KB1
RTL10 S100B SCLT1 SCN10A SDF4 SERINC2 SGK1 SHC3 SIRT1 SIRT2 SIRT3 SIRT4 SIX1 SLC11A2 SLC17A6 SLC17A7 SLC18A2 SLC1A2 SLC25A31 SLC25A4 SLC25A5 SLC25A6 SLC27A1 SLC38A1 SLC40A1
SLC6A2 SLC6A3 SLC6A4 SLC8B1 SLC9A1 SNCA SNCB SOD1 SOD2 SPTA1 STAT3 SYP TAC1 TFAM TH TMEM123 TMEM150A TNF TP53 TSPO TUSC2 TXN UBE2G1 UBE2K UBE3C
UBR7 UCHL1 UCMA UCP2 VDAC1 WDTC1 XK XPR1 ZDHHC5
